Organism: Rattus norvegicus
Source: Gene Ontology annotations
Aspect: biological process
Evidence codes: IBA biological aspect of ancestor; IEA electronic annotation; ISO sequence orthology; ISS sequence or structural similarity

Genes annotated directly (4):
- Cilk1 (ciliogenesis associated kinase 1): involved in, ISS; ISO
- Ift52 (intraflagellar transport 52): involved in, ISO
- Ift56 (intraflagellar transport 56): involved in, IBA
- Wdr35 (WD repeat domain 35): involved in, ISO

Genes annotated directly: involved in, IEA; ISO (4):
Tulp3, Wdr19, Ift122, Ift140

GO term: intraciliary anterograde transport
The directed movement of large protein complexes along microtubules from the cell body toward the tip of a cilium (also called flagellum), mediated by motor proteins.
Identifier: GO:0035720
Synonyms: intraflagellar anterograde transport
Parent terms: is a intraciliary transport
